dermatan sulfate proteoglycan metabolic process
Canis lupus familiaris, Gene Ontology annotations

The chemical reactions and pathways involving dermatan sulfate proteoglycans, which consist of a core protein linked to a dermatan sulfate glycosaminoglycan. The dermatan sulfate chain is composed of the repeating disaccharide unit beta-(1,4)-D-hexuronic acid-beta-(1,3)-N-acetyl-D-galactosamine. The former can be a mixture of sulfated and nonsulfated D-glucuronic and L-iduronic acids, and the latter can be O-sulfated.

Identifier: GO:0050655
Synonyms: chondroitin sulfate B proteoglycan metabolic process; chondroitin sulfate B proteoglycan metabolism; dermatan sulfate proteoglycan metabolism; dermatan sulphate proteoglycan metabolic process; dermatan sulphate proteoglycan metabolism
Parent terms: is a proteoglycan metabolic process
Child terms with annotated genes: dermatan sulfate proteoglycan catabolic process (3); dermatan sulfate proteoglycan biosynthetic process (2)
Aspect: biological process
Evidence codes: IBA biological aspect of ancestor

Genes annotated directly (2):
- DSE (dermatan sulfate epimerase): involved in, IBA
- DSEL (dermatan sulfate epimerase like): involved in, IBA

Further genes annotated to more specific terms (5):
B3GALT6, CSGALNACT2, HEXA, HEXB, IDUA
